# cytoplasmic stress granule

Organism: Homo sapiens
Source: Harmonizome dataset GO Cellular Component Annotations 2023
Set type: cellular component
Association: gene-cellular component associations from curated gene annotations
Measurement: association by literature curation

A dense aggregation in the cytosol composed of proteins and RNAs that appear when the cell is under stress. (Gene Ontology, GO_0010494)

Genes (77):
ATXN2, ATXN2L, C9orf72, CAPRIN1, CELF1, CIRBP, CTSG, DAZAP2, DDX1, DDX19A, DDX19B, DDX25, DDX3X, DDX6, DHX36, DYRK3, EIF2S1, EIF3B, EIF4E, EIF4G1, ELAVL1, FMR1, FXR1, FXR2, G3BP1,
G3BP2, GIGYF2, GRB7, HABP4, HIPK2, HNRNPK, IGF2BP1, IGF2BP2, IGF2BP3, KPNB1, LARP1, LARP1B, LARP4, LARP4B, LIN28A, LSM14A, MBNL1, MCRIP1, MCRIP2, NANOS3, NUFIP2, OGFOD1, PABPC1, PABPC1L, PABPC1L2A,
PABPC3, PABPC4, PABPC4L, PABPC5, PRKAA2, PUM1, PUM2, RBFOX1, RBM4, RBPMS, RC3H1, RNF135, ROCK1, RPTOR, SSB, STAU1, TIA1, TIAL1, TRIM25, VCP, YBX1, YTHDF1, YTHDF2, YTHDF3, ZFAND1,
ZFP36, ZNFX1

Link: http://amigo.geneontology.org/amigo/term/GO:0010494
